# RNA cap trimethylguanosine synthase activity

Organism: Nakaseomyces glabratus CBS 138
Source: Gene Ontology annotations
Aspect: molecular function
Evidence codes: IEA electronic annotation

Catalysis of two successive methyl transfer reactions from AdoMet to the N-2 atom of guanosine, thereby converting 7-methylguanosine in an RNA cap to 2,2,7 trimethylguanosine.

Genes annotated directly (1):
- CAGL0M02145g: enables, IEA

Identifier: GO:0071164
Synonyms: cap hypermethylase activity; RNA trimethylguanosine synthase activity
Parent terms: is a RNA methyltransferase activity; is a S-adenosylmethionine-dependent methyltransferase activity
